TG(20:3(5Z,8Z,11Z)/20:3n6/20:2n6)
Homo sapiens, Harmonizome dataset HMDB Metabolites of Enzymes

Link: http://www.hmdb.ca/metabolites/HMDB51198
Set type: metabolite
Association: protein-metabolite associations by manual literature curation
Measurement: association by literature curation

Genes (34):
APOA1, APOA4, APOA5, APOB, APOC3, APOE, CD36, CEL, CES1, CETP, CPT1A, CPT1B, CPT2, DGAT1, DGAT2, LIPA, LIPC, LIPE, LIPF, LIPG, LPL, MGLL, MOGAT1, MOGAT2, MOGAT3,
MTTP, P4HB, PLB1, PNLIP, PNLIPRP1, PNLIPRP2, PNPLA3, PNPLA4, SLC27A1
